L-cysteine transmembrane transport
Saccharomyces cerevisiae S288C, Gene Ontology annotations

The directed movement of L-cysteine across a membrane.

Identifier: GO:1903712
Parent terms: is a L-cysteine transport; is a L-alpha-amino acid transmembrane transport
Aspect: biological process
Evidence codes: IEA electronic annotation

Genes annotated directly (1):
- YCT1 (Yct1p): involved in, IEA
